chemoattractant activity involved in axon guidance
Sus scrofa, Gene Ontology annotations

Any chemoattractant activity that is involved in axon guidance.

Identifier: GO:1902379
Synonyms: chemoattractant activity involved in axon pathfinding
Parent terms: is a chemoattractant activity
Aspect: molecular function
Evidence codes: IEA electronic annotation

Genes annotated directly (1):
- WNT5A (Wnt family member 5A): enables, IEA
